Gene set: Fetal Development-L2-Placenta-Trophoblast Giant Cells
Species: Homo sapiens
Database: Enrichr library Azimuth 2023
Set type: marker genes of a cell type
Resource: https://azimuth.hubmapconsortium.org/

Genes (9):
- FBLN1 (fibulin 1)
- PAPPA (pappalysin 1)
- CSH2 (chorionic somatomammotropin hormone 2)
- CGA (glycoprotein hormones, alpha polypeptide)
- KISS1 (KiSS-1 metastasis suppressor)
- TFPI2 (tissue factor pathway inhibitor 2)
- PSG1 (pregnancy specific beta-1-glycoprotein 1)
- ADAM12 (ADAM metallopeptidase domain 12)
- CYP19A1 (cytochrome P450 family 19 subfamily A member 1)
